GO term: RNA polymerase II transcription repressor complex
Species: Macaca mulatta
Database: Gene Ontology annotations
Description: A protein complex, located in the nucleus, that possesses activity that prevents or downregulates transcription from a RNA polymerase II promoter.
Identifier: GO:0090571
Parent terms: is a transcription repressor complex; is a nuclear protein-containing complex
Child terms with annotated genes: negative cofactor 2 complex (2); DRM complex (1); Mad-Max complex (4); beta-catenin-ICAT complex (1)
Aspect: cellular component
Evidence codes: IEA electronic annotation

Genes annotated directly: part of, IEA (9):
ETV3, LIN54, TBX15, DDX20, TFDP1, E2F6, MYC, FOXO3, BIN1

Further genes annotated to more specific terms (8):
MNT DR1 CTNNB1 DRAP1 LIN52 MXD1 MXI1 MAX
